Organism: Homo sapiens
Source: ChEA3 tissue library, hematopoietic
Content: genes co-expressed with the factor in samples of this tissue

Co-expressed genes (300):
UBE2QL1, KCTD16, RP11-407A16.1, AC093063.2, RFPL4AP7, OR5AK3P, IGLV3-7, UGT2B17, ADAMTS19, ITGB7, RBMY2YP, RP11-574M7.1, RP11-93B21.1, BHLHA15, NLRP7, SCNN1B, IGLC1, PCP4, FOXD4L5, RP11-78E6.1, EPHA6, RP4-775D17.1, TXNDC5, RP11-432L12.1, RP4-668E10.2,
KIF21A, RP11-35D5.4, OR8L1P, PHYHIPL, HMX1, MAP2, CNTN6, NRCAM, INSM2, FAM231C, MAB21L1, NEFL, UCHL1, CTB-95D12.1, CH17-140K24.5, INA, STMN2, SRRM3, TRIM67, MARCHF11, PSMA3P1, SEC63P2, RP11-454P7.1, SNAP91, GRIA2,
TFAP2B, CNTFR, SHC3, ADAMTS9, IGLV2-14, PHF21B, SALL4P5, TAGLN3, SCRT2, CEND1, SLC6A15, PCDHA8, RGS5, HAND2, NEFM, TH, SLC18A3, NMNAT2, KIF5C, SNAP25, CDK5R2, FAM163B, MYCN, CPLX2, RP4-668E10.3,
IZUMO3, ELAVL4, HRH3, MAL2, PHOX2A, MAB21L2, L1CAM, CHGA, NSG2, FABP6, CACNG7, FAM167A, PCDHA11, GNAO1, PRPH, PCDHA12, DDC, NKAIN1, TBX3, VIP, TLX2, CDY15P, ST8SIA2, CLVS2, LDHBP3,
POPDC3, SLITRK6, PCDHB6, CELF3, PHOX2B, RP3-364H10.1, GAP43, PTPRQ, IGLV2-11, RP11-536P16.3, SYNPO2, LHX8, LTV1P1, PLPPR5, TPBGL, B4GALNT1, NACAD, PCDHB4, VN2R1P, HOXC8, CADM1, RIMS4, ST6GALNAC3, CHST8, LGR5,
VGF, ANK2, OR10K1, CHRM2, RP11-715F10.6, SCG2, RIMBP2, ERN1, MTUS1, IGSF9B, RP11-336F14.1, TUB, XKR7, RP11-769N22.2, HOXC5, DPYSL4, RP11-766F14.2, RBMY1B, CTD-2269E23.3, CNTN2, FCRL5, AC009336.19, IGLL5, ABCD2, PRSS12,
MEX3A, SYN2, ZNF72BP, GULP1, DQX1, TMEM198, ODAM, HOXD9, MYLK3, SCGN, RBMY2GP, OR4K2, NLGN1, OTOP2, UNC5B, HOXD4, AC010141.8, FAIM2, OR56A1, TBX2, ZNF299P, RP11-656G20.1, CTD-2057J6.1, SFRP1, GPR50,
RTL5, PDZD4, SCRT1, INSRR, MAGEB18, ISCA1P4, MARK1, LRRTM1, ELOVL4, HOXD3, HOXC4, PFN2, DOK4, PLPPR4, EML5, JCHAIN, RBFOX2, FEV, RP11-289E15.1, ATP1A3, ASCL1, AC009014.3, RP11-529J17.3, NOL4, OR5H6,
CAMSAP2, SRD5A1, PCDHA2, C14orf132, RP11-404G16.2, ZNF536, RP11-415I12.2, LRRC4B, PCDHB10, KCNC1, CCND1, PTN, NES, C3orf85, ESRRG, CHRNB2, UBDP1, ADAM32, XPR1, ADAM23, TUBB2B, SERPINB13, RP11-21I4.3, LEFTY2, RP11-87N24.1,
GAL3ST3, RP11-1E11.2, RBMY2UP, TCEAL7, GRIN1, THEMIS, CBLN1, RP11-32B5.4, DPT, SYT4, OR5BL1P, TRAPPC3L, JPH4, MTND2P31, TAFA5, KIF26B, NHLH2, RAI2, DGKI, TWIST1, KLHL13, ELAVL3, CRMP1, KRTAP8-1, RPS17P11,
GREM1, VAX2, MAP1B, SLC25A3P1, TPRXL, OR4C6, UNC5C, DCX, IGFBPL1, ZBTB38, ACTL6B, PDIA2, HOXD8, MLLT11, RP11-368M16.7, UGT2B29P, GPRIN1, CTD-3057O21.1, RP11-468N14.1, RP11-312A15.1, SDC1, WSCD1, OLFM2, XKRYP6, RBMY2TP,
PCDH1, OR5AO1P, TMEM151B, METTL27, KIAA0408, COL22A1, CRABP2, AC092013.1, PRDX3P3, PLSCR5, TBX20, QPCT, CNTN1, SCG5, EFHC1, HOXD12, FAM222A, PCDHAC2, RP11-55C6.1, RPS4XP5, DISP3, RET, KCNJ8, TDRD1, EYA1

Transcription factor: CXXC4 (CXXC finger protein 4)
